# PCGF2 (polycomb group ring finger 2)

Organism: Homo sapiens
Source: RegNetwork

Targets (6):
CCND2 HOXA7 LMNA RNF2 ZEB1 ZEB2
